Relations of Homo sapiens G0S2 in MSigDB transcription factor motif sets, through Pathway Commons

G0S2 has its expression controlled by CEBPA; CEBPB; CEBPD; CEBPG; ESRRA; HNF4A; HSF1; JUN.